Gene list: P2.p(WBbt:0006890)
Species: Caenorhabditis elegans
Database: WormEnrichr library Anatomic Associations WormBase 2018
Set type: genes associated with an anatomical structure

Genes (9):
ceh-20, cki-1, ddb-1, ect-2, egl-17, lin-12, nhr-25, ref-2, sur-2
